Organism: Homo sapiens
Source: Enrichr library Rummagene transcription factors
Set type: gene sets mined from supplementary tables of open-access papers
Resource: https://rummagene.com/

Genes (67):
- ACVR1 (activin A receptor type 1)
- BBC3 (BCL2 binding component 3)
- BCL10 (BCL10 immune signaling adaptor)
- BCL2L11 (BCL2 like 11)
- BCL2L2 (BCL2 like 2)
- BIRC8 (baculoviral IAP repeat containing 8)
- CCN6 (cellular communication network factor 6)
- CD74 (CD74 molecule)
- CYP17A1 (cytochrome P450 family 17 subfamily A member 1)
- CYP2D6 (cytochrome P450 family 2 subfamily D member 6 (gene/pseudogene))
- CYP2D7 (cytochrome P450 family 2 subfamily D member 7 (gene/pseudogene))
- DDR1 (discoidin domain receptor tyrosine kinase 1)
- DIS3 (DIS3 exosome endoribonuclease and 3'-5' exoribonuclease)
- DNMT1 (DNA methyltransferase 1)
- DPYD (dihydropyrimidine dehydrogenase)
- EPHB4 (EPH receptor B4)
- ETV4 (ETS variant transcription factor 4)
- ETV5 (ETS variant transcription factor 5)
- EZR (ezrin)
- H3C13 (H3 clustered histone 13)
- H3C14 (H3 clustered histone 14)
- H3C15 (H3 clustered histone 15)
- MST1R (macrophage stimulating 1 receptor)
- NCOA3 (nuclear receptor coactivator 3)
- NKX3-1 (NK3 homeobox 1)
- NSD1 (nuclear receptor binding SET domain protein 1)
- PAK3 (p21 (RAC1) activated kinase 3)
- PDGFRB (platelet derived growth factor receptor beta)
- PIK3CG (phosphatidylinositol-4,5-bisphosphate 3-kinase catalytic subunit gamma)
- PIM1 (Pim-1 proto-oncogene, serine/threonine kinase)
- POLE (DNA polymerase epsilon, catalytic subunit)
- RAC1 (Rac family small GTPase 1)
- RET (ret proto-oncogene)
- RPTOR (regulatory associated protein of MTOR complex 1)
- TGFBR1 (transforming growth factor beta receptor 1)
- TGFBR2 (transforming growth factor beta receptor 2)
- TIPARP (TCDD inducible poly(ADP-ribose) polymerase)
- TMEM127 (transmembrane protein 127)
- TMPRSS2 (transmembrane serine protease 2)
- TNFAIP3 (TNF alpha induced protein 3)
- TNFRSF14 (TNF receptor superfamily member 14)
- TOP1 (DNA topoisomerase I)
- TOP2A (DNA topoisomerase II alpha)
- TP53 (tumor protein p53)
- TP63 (tumor protein p63)
- TRAF2 (TNF receptor associated factor 2)
- TRAF7 (TNF receptor associated factor 7)
- TRIM58 (tripartite motif containing 58)
- TRPC5 (transient receptor potential cation channel subfamily C member 5)
- TSC1 (TSC complex subunit 1)
- TSC2 (TSC complex subunit 2)
- TSHR (thyroid stimulating hormone receptor)
- U2AF1 (U2 small nuclear RNA auxiliary factor 1)
- VEGFA (vascular endothelial growth factor A)
- VEGFB (vascular endothelial growth factor B)
- VHL (von Hippel-Lindau tumor suppressor)
- WRN (WRN RecQ like helicase)
- WT1 (WT1 transcription factor)
- XIAP (X-linked inhibitor of apoptosis)
- XPO1 (exportin 1)
- YAP1 (Yes1 associated transcriptional regulator)
- YES1 (YES proto-oncogene 1, Src family tyrosine kinase)
- ZBTB16 (zinc finger and BTB domain containing 16)
- ZBTB2 (zinc finger and BTB domain containing 2)
- ZNF217 (zinc finger protein 217)
- ZNF703 (zinc finger protein 703)
- ZNRF3 (zinc and ring finger 3)

Set: PMC10236705-12967 2023 4076 MOESM1 ESM.docx-0-TET2 TET2
Study: PMC10236705
